Contracture of joint of foot
Homo sapiens, DisGeNET, all sources

UMLS: C0343149
Class: Anatomical Abnormality

Score 0.1 to 0.3 (9):
CAV1, CCR6, CCN2, HLA-DRB1, IRF5, MYBPC1, DDHD2, KCNK9, KIAA0319L
